Organism: Homo sapiens
Source: Harmonizome dataset Pathway Commons Protein-Protein Interactions
Set type: interacting protein
Association: protein-protein associations from low-throughput or high-throughput protein-protein interaction data
Measurement: association by data aggregation

Genes (1):
HNF4A

Gene list: UPB1
ureidopropionase, beta. This gene encodes a protein that belongs to the CN hydrolase family. Beta-ureidopropionase catalyzes the last step in the pyrimidine degradation pathway. The pyrimidine bases uracil and thymine are degraded via the consecutive action of dihydropyrimidine dehydrogenase (DHPDH), dihydropyrimidinase (DHP) and beta-ureidopropionase (UP) to beta-alanine and beta-aminoisobutyric acid, respectively. UP deficiencies are associated with N-carbamyl-beta-amino aciduria and may lead to abnormalities in neurological activity. [provided by RefSeq, Jul 2008] (NCBI Entrez Gene Database, 51733)
Link: http://www.ncbi.nlm.nih.gov/gene/51733
